lipid transport
Homo sapiens, Harmonizome dataset GO Biological Process Annotations 2023

The directed movement of lipids into, out of or within a cell, or between cells, by means of some agent such as a transporter or pore. Lipids are compounds soluble in an organic solvent but not, or sparingly, in an aqueous solvent. (Gene Ontology, GO_0006869)

Link: http://amigo.geneontology.org/amigo/term/GO_0006869
Set type: biological process
Association: gene-biological process associations from curated gene annotations
Measurement: association by literature curation

Genes (109):
ABCA10 ABCA12 ABCA13 ABCA2 ABCA3 ABCA4 ABCA5 ABCA6 ABCA8 ABCA9 ABCB11 ABCC11 ABCC2 ABCC3 ABCC4 ABCD3 ABCG5 ABCG8 ACSL1 AKR1C1 AKR1C4 APOA4 APOA5 APOE APOL2
ARID4A ATP8B1 BLTP1 BLTP3B CD36 CEACAM1 CERT1 CETP CHKA CLN3 CLN8 CPTP CRABP1 CRABP2 EHHADH ESYT1 FABP1 FABP12 FABP2 FABP3 FABP4 FABP5 FABP5P3 FABP6 FABP7
GLTP GLTPD2 GM2A GOT2 KDM5A LDLR LYPLA1 MFSD2A MFSD2B MTTP NME4 NPC2 OSBP OSBPL2 OSBPL5 OSBPL8 PCTP PITPNA PITPNB PITPNC1 PITPNM1 PLEKHA8P1 PLPPR4 PLTP PMP2
PPARD PRELID1 PRELID2 PRELID3A PRELID3B RBP7 SCARB1 SCP2 SLC10A1 SLC10A2 SLC10A3 SLC10A4 SLC10A5 SLC10A6 SLC25A17 SLC27A1 SLC27A3 SLC27A4 SLC27A5 SLC51A SLC51B SLCO1A2 SLCO1B1 SLCO1B3 SLCO1C1
SLCO2A1 SLCO2B1 SPNS2 TIPE3 TMEM41B TRIAP1 TTPA UGCG VAPA
